Gene set: Defective ALG8 causes ALG8-CDG (CDG-1h)
Species: Homo sapiens
Database: Harmonizome dataset Reactome Pathways 2014
Set type: pathway

Genes (118):
ALG1, ALG10, ALG10B, ALG11, ALG12, ALG13, ALG14, ALG2, ALG3, ALG5, ALG6, ALG8, ALG9, B4GALT1, B4GALT2, B4GALT3, B4GALT4, B4GALT5, B4GALT6, CALR, CANX, CMAS, CTSA, DAD1, DDOST,
DHDDS, DOLK, DOLPP1, DPAGT1, DPM1, DPM2, DPM3, EDEM1, EDEM2, EDEM3, FUT8, GANAB, GFPT1, GFPT2, GLB1, GMPPA, GMPPB, GNE, GNPNAT1, LMAN1, MAGT1, MAN1A1, MAN1A2, MAN1B1, MAN1C1,
MAN2A1, MAN2A2, MANEA, MCFD2, MGAT1, MGAT2, MGAT3, MGAT4A, MGAT4B, MGAT4C, MGAT5, MLEC, MOGS, MPDU1, MPI, MVD, NANP, NANS, NEU1, NEU2, NEU3, NEU4, NPL, PDIA3, PGM3,
PMM1, PMM2, PREB, PRKCSH, RFT1, RPN1, RPN2, SAR1B, SEC13, SEC23A, SEC24A, SEC24B, SEC24C, SEC24D, SEC31A, SLC17A5, SLC35A1, SRD5A3, ST3GAL1, ST3GAL2, ST3GAL3, ST3GAL4, ST3GAL5, ST3GAL6, ST6GAL1,
ST6GAL2, ST6GALNAC1, ST6GALNAC2, ST6GALNAC3, ST6GALNAC4, ST6GALNAC5, ST6GALNAC6, ST8SIA1, ST8SIA2, ST8SIA3, ST8SIA4, ST8SIA5, ST8SIA6, STT3A, TUSC3, UAP1, UGGT1, UGGT2
